Organism: Homo sapiens
Source: DisGeNET, all sources
Class: Disease or Syndrome

Score 0.3 or more (1):
TNF

Score 0.1 to 0.3 (2):
- ENPP1 (ectonucleotide pyrophosphatase/phosphodiesterase 1)
- HLA-B (major histocompatibility complex, class I, B)

Score below 0.1, mostly text-mined (89):
IL23A, IL1A, IL1B, IL17A, ACAN, FAS, CTLA4, FCGR3A, GEM, HLA-A, HLA-C, HLA-DRB1, IL2, IL10, KIR3DL1, PSMB9, ERAP1, NOD2, ACR, AHSG, ALDOA, B2M, BMP6, RUNX3, CD5L,
CD14, CD69, COL2A1, CR1, CRP, VCAN, CYP17A1, ACE, DNMT1, ENO1, FCGR2A, FCGR3B, FPR1, MTOR, GLI2, HSPA1A, HSPA1B, HSPA1L, HSPA2, HSPA4, IFNG, IL5, IL6, CXCL8, ITGAM,
KIR3DL2, LBP, LTA, SMAD1, MKI67, PTGS2, S100A8, CCL2, CCL20, CXCL12, SLC14A1, SLPI, ABCC8, TGFB1, TLR4, CDR3, MARCO, CD163, IL27RA, PIEZO1, DKK1, IL37, SETD2, TBX21, IBD5,
CDKAL1, NLRP2, MRAP, MIB1, IGAN1, RIOX1, KREMEN1, PCBD2, ABCC11, IL33, CYCSP25, RBM45, MICA, LOC112694756

Disease: Spondylarthropathies
UMLS: C0949691
